Phenotype: Basal cell carcinoma
Organism: Homo sapiens
Source: Human Phenotype Ontology gene annotations
The presence of a basal cell carcinoma of the skin.
Identifier: HP:0002671
Synonyms: Basal cell carcinomas; Basal cell epithelioma; Basal cell nevus; Basalioma
Parent terms: is a Neoplasm of the skin

Genes with this phenotype in their diseases (59):
- OCA2 (OCA2 melanosomal transmembrane protein): Oculocutaneous albinism type 2 (ORPHA:79432, occasional)
- MC1R (melanocortin 1 receptor): Oculocutaneous albinism type 2 (ORPHA:79432, occasional)
- LMNA (lamin A/C): LMNA-related cardiocutaneous progeria syndrome (ORPHA:363618, very frequent)
- EPCAM (epithelial cell adhesion molecule): Lynch syndrome (ORPHA:144, occasional)
- PMS1 (PMS1 homolog 1, mismatch repair system component): Lynch syndrome (ORPHA:144, occasional)
- NPAT (nuclear protein, coactivator of histone transcription): Familial colorectal cancer Type X (ORPHA:440437, occasional)
- TGFBR2 (transforming growth factor beta receptor 2): Lynch syndrome (ORPHA:144, occasional)
- FAS (Fas cell surface death receptor): Autoimmune lymphoproliferative syndrome (ORPHA:3261, very rare)
- DDB2 (damage specific DNA binding protein 2): xeroderma pigmentosum group E (OMIM:278740)
- PMS2 (PMS1 homolog 2, mismatch repair system component): Lynch syndrome (ORPHA:144, occasional)
- COL14A1 (collagen type XIV alpha 1 chain): Punctate palmoplantar keratoderma type 1 (ORPHA:79501, very rare)
- COL7A1 (collagen type VII alpha 1 chain): Autosomal recessive generalized dystrophic epidermolysis bullosa, severe form (ORPHA:79408); Recessive dystrophic epidermolysis bullosa inversa (ORPHA:79409); Localized dystrophic epidermolysis bullosa, pretibial form (ORPHA:79410); 1 more
- PTCH2 (patched 2): basal cell carcinoma (OMIM:605462); Gorlin syndrome (ORPHA:377, frequent)
- RMRP (RNA component of mitochondrial RNA processing endoribonuclease): cartilage-hair hypoplasia (OMIM:250250, 3/103)
- ATM (ATM serine/threonine kinase): Familial colorectal cancer Type X (ORPHA:440437, occasional)
- TYMS (thymidylate synthetase): digenic dyskeratosis congenita (OMIM:620040, 1/10)
- CYLD (CYLD lysine 63 deubiquitinase): Familial multiple trichoepithelioma (ORPHA:867, occasional); trichoepithelioma, multiple familial, 1 (OMIM:601606, occasional)
- RASA1 (RAS p21 protein activator 1): basal cell carcinoma (OMIM:605462)
- CIB1 (calcium and integrin binding 1): epidermodysplasia verruciformis, susceptibility to, 3 (OMIM:618267, 3/24)
- WNT10A (Wnt family member 10A): Schopf-Schulz-Passarge syndrome (OMIM:224750); Schöpf-Schulz-Passarge syndrome (ORPHA:50944, occasional)
- SMO (smoothened, frizzled class receptor): basal cell carcinoma (OMIM:605462)
- ERCC5 (ERCC excision repair 5, endonuclease): Xeroderma pigmentosum-Cockayne syndrome complex (ORPHA:220295, frequent)
- TMC6 (transmembrane channel like 6): epidermodysplasia verruciformis, susceptibility to, 1 (OMIM:226400)
- BRCA2 (BRCA2 DNA repair associated): Familial colorectal cancer Type X (ORPHA:440437, occasional)
- CHEK2 (checkpoint kinase 2): Familial colorectal cancer Type X (ORPHA:440437, occasional)
- ERCC2 (ERCC excision repair 2, TFIIH core complex helicase subunit): Xeroderma pigmentosum-Cockayne syndrome complex (ORPHA:220295, frequent); trichothiodystrophy 1, photosensitive (OMIM:601675)
- HRAS (HRas proto-oncogene, GTPase): linear nevus sebaceous syndrome (OMIM:163200); Phakomatosis pigmentokeratotica (ORPHA:2874, occasional)
- POLH (DNA polymerase eta): xeroderma pigmentosum variant type (OMIM:278750, 2/10); Xeroderma pigmentosum variant (ORPHA:90342, frequent)
- MMP1 (matrix metallopeptidase 1): Autosomal recessive generalized dystrophic epidermolysis bullosa, severe form (ORPHA:79408)
- RPS19 (ribosomal protein S19): Diamond-Blackfan anemia 1 (OMIM:105650, 1/10)
- POLD1 (DNA polymerase delta 1, catalytic subunit): Familial colorectal cancer Type X (ORPHA:440437, occasional)
- CASP10 (caspase 10): Autoimmune lymphoproliferative syndrome (ORPHA:3261, very rare)
- AAGAB (alpha and gamma adaptin binding protein): Punctate palmoplantar keratoderma type 1 (ORPHA:79501, very rare)
- RPS20 (ribosomal protein S20): Familial colorectal cancer Type X (ORPHA:440437, occasional)
- SEMA4A (semaphorin 4A): Familial colorectal cancer Type X (ORPHA:440437, occasional)
- MUTYH (mutY DNA glycosylase): Familial colorectal cancer Type X (ORPHA:440437, occasional)
- BMPR1A (bone morphogenetic protein receptor type 1A): Familial colorectal cancer Type X (ORPHA:440437, occasional)
- PTCH1 (patched 1): basal cell carcinoma (OMIM:605462); Gorlin syndrome (ORPHA:377, frequent); Monosomy 9q22.3 syndrome (ORPHA:77301, very frequent); 1 more
- MSH2 (mutS homolog 2): Muir-Torre syndrome (OMIM:158320); Lynch syndrome (ORPHA:144, occasional)
- KEAP1 (kelch like ECH associated protein 1): Familial multinodular goiter (ORPHA:276399, frequent)
- TP53 (tumor protein p53): basal cell carcinoma (OMIM:614740)
- PIK3CA (phosphatidylinositol-4,5-bisphosphate 3-kinase catalytic subunit alpha): Lynch syndrome (ORPHA:144, occasional)
- TYR (tyrosinase): Oculocutaneous albinism type 1A (ORPHA:79431, occasional); Oculocutaneous albinism type 1B (ORPHA:79434, occasional)
- ANAPC1 (anaphase promoting complex subunit 1): Rothmund-Thomson syndrome type 1 (ORPHA:221008, very rare)
- COL17A1 (collagen type XVII alpha 1 chain): Late-onset junctional epidermolysis bullosa (ORPHA:79406)
- SUFU (SUFU negative regulator of hedgehog signaling): basal cell nevus syndrome 2 (OMIM:620343, 2/2); Gorlin syndrome (ORPHA:377, frequent)
- MSH6 (mutS homolog 6): Lynch syndrome (ORPHA:144, occasional)
- KRAS (KRas proto-oncogene, GTPase): linear nevus sebaceous syndrome (OMIM:163200); Lynch syndrome (ORPHA:144, occasional)
- XPC (XPC complex subunit, DNA damage recognition and repair factor): xeroderma pigmentosum group C (OMIM:278720, 2/4)
- ERCC3 (ERCC excision repair 3, TFIIH core complex helicase subunit): Xeroderma pigmentosum-Cockayne syndrome complex (ORPHA:220295, frequent); xeroderma pigmentosum group B (OMIM:610651)
- POLE (DNA polymerase epsilon, catalytic subunit): Familial colorectal cancer Type X (ORPHA:440437, occasional)
- FOXE1 (forkhead box E1): Thyroid Cancer, Nonmedullary, 4 (OMIM:616534, 1/4)
- RECQL4 (RecQ like helicase 4): Rothmund-Thomson syndrome type 2 (ORPHA:221016, occasional); Rothmund-Thomson syndrome type 2 (OMIM:268400)
- ERCC4 (ERCC excision repair 4, endonuclease catalytic subunit): Xeroderma pigmentosum-Cockayne syndrome complex (ORPHA:220295, frequent); xeroderma pigmentosum group F (OMIM:278760, 9/18)
- FASLG (Fas ligand): Autoimmune lymphoproliferative syndrome (ORPHA:3261, very rare)
- MLH1 (mutL homolog 1): Muir-Torre syndrome (OMIM:158320); Lynch syndrome (ORPHA:144, occasional); mismatch repair cancer syndrome 1 (OMIM:276300)
- DICER1 (dicer 1, ribonuclease III): Familial multinodular goiter (ORPHA:276399, frequent)
- NTHL1 (nth like DNA glycosylase 1): familial adenomatous polyposis 3 (OMIM:616415, 2/7); NTHL1-related polyposis (ORPHA:454840, occasional)
- NRAS (NRAS proto-oncogene, GTPase): linear nevus sebaceous syndrome (OMIM:163200)
